Compounds and their targets, DrugCentral
Organism: Pseudomonas putida

deoxycholic acid: Steroid Delta-isomerase (ksi; pKd 4.8; unclassified)
